Organism: Rattus norvegicus
Source: miEAA, GO Annotations indirect mature

microRNAs (5):
- rno-let-7d-3p
- rno-miR-30c-5p
- rno-miR-26b-5p
- rno-miR-133b-3p
- rno-miR-133a-3p

microRNA set: chondrocyte proliferation (GO:0035988)
